Organism: Homo sapiens
Source: TISSUES (Jensen lab), knowledge channel; confidence from 1 to 5 (part 1 of 3)
Aspect: BrendaTissueOBO

Genes annotated directly: confidence 4, UniProtKB-RC (9946):
RPL15, HBD, CXCL6, HPD, ENGASE, TEX101, ZNF667, RANGRF, CRYAB, SSMEM1, HP, ZNF8, ELOVL2, SIK1, IFIT1, GPR15, GTPBP1, CDR2, DAG1, AJUBA, DHX57, PLIN3, CARS2, ATG4A, RARRES2,
CPQ, RPL36AL, RTL4, DERA, FARP1, MECOM, LONP1, TNFRSF8, GLS, ATN1, ADAM17, TCEA3, SCN3A, BRS3, RNF14, GNA11, KRT1, GHRHR, DNASE1L3, FAM220A, ZNF569, HERPUD2, ABHD12B, SERPINA3, ASPH,
ZC3H7B, TPM2, ETV5, MTHFR, ABHD4, ZNF688, ATL3, ZNF678, SLC7A13, MAP10, MTHFD1L, CREG1, DNAAF3, BYSL, CNP, ACTL7B, UBE3D, NDUFB6, ODAPH, SNRPA, FYCO1, NOX5, MTMR4, PPP2R2C, FAAH2,
AUP1, EIF4B, DPY30, PDZRN4, CCT3, PIWIL4, RNASE1, RPAP1, KIF6, CDHR1, METTL3, HSD17B6, HSPA5, MTG1, A8K613_HUMAN, NAT1, B3GNT7, IFI27L2, PPIP5K1, OR13C5, OR2A5, RGS22, SLC25A39, CSRNP3, ANKRD54,
ATMIN, FGB, CNTRL, GSTM4, PRND, CALM3, APPL1, OSBPL5, GTSE1, TRIM45, SPIDR, NAB2, TLE1, DLAT, C1orf198, ANXA11, DHCR24, SLFNL1, ATF7, COX6B2, CHKA, DNAI4, TMC8, PYGL, ABHD2,
TPBG, LRRC46, CLEC12B, TM4SF18, CYRIB, HSPB1, MTF1, PLGLB1, SRSF4, CSMD3, SELENOH, ASAH1, ANKRD13B, RAB11FIP4, ETFDH, ETNPPL, TERF2IP, H4C14, PHF7, TP53, DNLZ, PSMD11, NPRL3, CHCHD3, CPVL,
APOC4, BPTF, OR9A4, MTSS2, STXBP5, GGH, CCDC136, MT1F, HOGA1, F3, SLC5A2, ZNF552, UGT2B7, ANAPC13, ABHD17A, SAT2, CLK3, TTI1, PZP, UBE2D4, CSF1R, SAFB2, SAR1A, RNF170, TGFB1I1,
METTL8, TRIM25, HOXA1, NELFB, EFCAB12, BMS1, CA2, PAPLN, SNX2, FAM133B, ZNF518B, ERRFI1, SDS, ACTG1, TRIM21, INS, NHERF2, ZNF140, CCL15-CCL14, FAAP100, DNAAF6, GARNL3, PIP5K1B, CNOT8, NUCKS1,
SLC4A11, DAD1, ME1, CDK9, PARVA, SCAF4, SLC2A5, CDK5, CYLC2, ZNF169, RAD51, SNX9, LZTFL1, PHF10, EZH2, XDH, ENY2, SLC39A14, FBP1, NFATC3, PIP, TMBIM6, PXT1, PFKFB1, GZMB,
CHST9, PSAP, HHEX, AP3B1, UBB, ANXA1, PFKFB3, CMIP, LMAN1, CHMP1A, KANK4, LNX1, AP2A2, TOP3A, PRSS1, RWDD3, CDKAL1, SULT1A3, ZBED2, ZFYVE28, LAMB4, RHNO1, C9, CCL3L1, CWF19L2,
CYP3A43, ZFYVE26, CCDC116, FMNL1, EFCC1, SND1, CFAP65, CTPS2, ZNF653, CPPED1, RBM12B, NKIRAS2, OR10J1, RNF32, AK3, AKAP17A, CLN6, WDR1, SBNO2, TBX1, GJB5, APOC3, MRPL24, ACAD9, GALM,
P4HB, WWOX, SLC39A4, COLGALT1, TMEM63C, SDK2, MRPS11, NOSTRIN, UCKL1, EPHB1, HCAR1, GEMIN6, PGGT1B, PRPF40A, CHAD, FBXW7, SLC22A6, PRKN, REV1, WRNIP1, PCSK5, RECQL, SREK1, GNAI3, ZNF700,
RTKN2, THUMPD3, RPS14, MAMSTR, ZNF480, SPDYE3, FOLR1, LIPJ, EPB41L1, RGS1, TMED5, LYPD6B, VPS4A, BRF1, H0YN99_HUMAN, APBA2, ANO10, PLA2G2D, HMGCS1, LSP1, ENOSF1, USP19, SPMIP9, ASB17, IL17RD,
SVIL, SYAP1, GLYAT, COA8, PHYKPL, HDAC5, PON3, MTFR1L, CYBB, PCLAF, FLVCR2, CD44, PPP2R5C, MEA1, HECTD4, ACP1, CTSB, HEY2, FAM114A2, GASK1B, CD2AP, ATIC, EPB41L5, AMY2B, RNF212,
FXYD3, SLC38A1, ABHD10, DKK2, PAM, EYA1, TMEM39B, FCHO1, BBS4, ZNF474, TLE3, MCUR1, PRSS36, BNIP1, ANKAR, TAGLN3, FUT7, SPATA31A3, CTSW, CNTN3, KCTD17, RBM7, ARG2, ZNF148, HNRNPC,
PIGK, TWSG1, KDELR3, C1orf174, GGA3, ATP8B2, J3QL51_HUMAN, CYP27B1, XYLB, SPTSSB, GARS1, TLCD5, CLDN8, IQGAP1, CSTL1, GMPPA, NEK4, CHGA, PLA2G2F, MSL3, TMBIM1, DMRTA1, STEAP4, BICD2, NELFE,
RGMA, API5, NCAM1, CLDN15, COLQ, TBC1D13, CMKLR1, IARS1, TBC1D23, ROPN1B, GTPBP4, TIMM8A, ALDH7A1, CEND1, UQCRC1, ATXN2, SIGLEC15, PNLIPRP1, SPRED2, PLSCR1, CPA4, ATF7IP, FBXO8, PFDN2, SYTL1,
ZSCAN5A, LRCH3, CFHR1, IGFBPL1, PKDREJ, COPS7B, AIDA, SLC2A2, CIRSR, ZC3H18, KIN, MID2, SASH1, ALKBH7, ZNF304, LRP10, MIPEP, PSMC3, DHX35, AMACR, UBE2R2, STAP2, CD109, GET3, AFG2B,
SYS1, HMGCS2, ZNF543, AHSG, LRFN4, CALD1, DBF4, CCPG1, RNF123, RBMXL3, TMX2, SNIP1, KHDC1, EDEM2, GALNT11, SH2B1, SUMO3, CNOT1, RAP2C, SH3BGRL, DHX33, ARMC12, ARPC3, CHMP7, ALDH8A1,
MFGE8, AMY1B, APOD, MTMR1, CCR8, TATDN1, CTAGE8, EDC4, MKRN2, GRB10, UGT1A10, LRRN4, HELQ, TADA2A, DCAF16, NMB, UHMK1, GGT1, SEMA4C, TRUB1, NTHL1, AKIP1, CIP2A, ABCB6, TYRO3,
RMDN1, CNN1, PSMA4, PPM1E, ANXA7, NEK6, NAPRT, MYNN, SLX4, CTSD, SEM1, WNT10A, GLB1, NEK10, ASIC4, GARIN3, CYLC1, LIPH, SPRR3, TDRP, ZFYVE1, SLC44A1, CLDN7, TMEM175, SMARCC1,
NCAPG2, POU6F1, DCP1B, PES1, MUC6, BRME1, CLCC1, PDRG1, SLC26A1, CRYL1, OR5B2, NR1I3, PPP1R7, ADAM7, SEPTIN8, TSC2, ZACN, AP3M1, RAB34, SMARCD2, ZNF615, PKD2L2, PIEZO1, MTHFD2, SLC23A3,
NEK3, GNA13, OGFRL1, DCAF11, IL4R, TACO1, TMEM216, EDNRB, POC5, NDRG1, SCPEP1, PYM1, NPNT, VKORC1L1, AGBL2, BMP2K, THBS2, GBGT1, SLC1A2, HAUS1, SPANXC, SERPINF1, BTAF1, PKD2, IHO1,
NAPSA, FHOD3, CTR9, DDX47, CACNA2D2, ASGR2, ATM, TPR, UNC13D, SETDB2, GLRX2, PPM1G, ACSS2, C2CD2, SLC29A2, CNNM1, ZDHHC3, ARID1B, STXBP3, KCNJ15, ACTL6A, GBA2, TRAK2, CTPS1, TFR2,
CENPA, PTN, MTMR6, BCR, GYPA, SRP54, ANAPC15, MIER3, ATF2, C4BPA, UBTF, GALNT9, VSNL1, ME2, ZNF827, ZNF350, MEMO1, GPN3, PLAAT2, STK33, SNRNP35, RGL1, CDK5RAP2, E2F7, COX11,
OFD1, EIF2S3B, XPR1, RAPH1, EIF3C, COMMD1, JAKMIP1, PHC3, PPIP5K2, NUFIP2, PNN, MELK, PPA2, VAT1, TPMT, TP53RK, LMTK2, PLIN5, THAP6, XAB2, TRIM42, EIF3B, TUBA4A, ARVCF, IL33R,
SYCP2, KLHDC10, RBM10, COL4A2, E7EQL1_HUMAN, GTF3C2, CLIC2, MEP1B, HORMAD1, PDGFD, C18orf54, HRG, FKBP14, ZNF468, CYP2R1, CFAP298, PDCL3, MIDEAS, ZNF679, EIF4A1, SOHLH1, SRPK1, VCPIP1, SNRNP70, SLC35B4,
NOP2, PSTPIP2, GANAB, SOX30, BAIAP2L1, ZNF385A, RPSA, OR5A1, MTMR2, CCR6, SFRP4, ZNF800, ABI3BP, ZNF493, RFESD, UROS, DEFB1, DZANK1, ATG7, ANXA4, RFWD3, SLC23A1, KLF7, GHR, BRDT,
UGGT2, MAZ, DNTTIP1, SLC27A3, PRP4K, SPAG17, ASF1B, CFI, RAN, CBLL2, TIMM50, ITGA2, HNRNPF, ATP5MC3, NAT10, PPIB, SH3D19, STN1, BARHL1, PCBP2, DCST2, EPHB4, SPATA21, NAT2, ZNF676,
UGT1A3, DSG1, CHD5, TBXAS1, ZNF629, ANKS1A, SNRPC, DPP10, PNPLA8, S1PR4, CTDP1, PDE3A, GSTP1, CDK5RAP3, HIP1R, GUSB, EIF4EBP1, RNF135, PVRIG, SMC1A, SRRM2, GABPB1, TYMP, PSD3, ZNF175,
XPNPEP3, TEX14, STK39, CRP, YWHAZ, SEH1L, LMF1, CDC50A, PFKFB2, LGALS8, PCSK4, ARAP1, H4C2, DDX54, MYD88, STOML1, SHOC2, HNRNPU, TCEAL8, KLB, TAF9, ITGA11, THPO, TBX6, FKBP3,
SULT1A4, APOB, PROKR2, ARHGAP45, SERHL2, ACP4, ADARB1, TRIM69, NEIL1, FZD2, GDE1, TADA2B, FUCA1, RSPO2, MSMO1, C2orf69, CD99L2, NDE1, COL4A3, RAB24, KCNJ1, NDRG3, ACTR5, RAPGEF3, GALNT2,
GLCE, NFKBID, HYI, SEPTIN2, ZC2HC1C, AXIN1, ZFPM1, MSH2, SOX4, ZNF839, PDIA3, PCNX4, MYBL2, DUOX2, RPS15, KLRC2, ACR, MFN1, CD163L1, ZBTB48, SAMSN1, TNFRSF6B, CLIP1, HAO2, TMPRSS12,
TRAF6, PCCA, WIPI2, C1RL, NEMP1, SPSB3, MAP1S, PKD1L2, MCU, KDF1, ADCK5, SLC5A7, COPS4, FOXN1, MYO3B, ACTN1, ECHDC3, PNKP, EPDR1, MIEF1, TF, VPS16, RC3H2, LYZL4, SERPINB7,
NUP58, SLC25A19, OGT, PEA15, DCST1, INCENP, PRDX1, HOXA10, TSPAN3, GZMK, ACAP2, MUTYH, ADCYAP1R1, UBXN2A, USP11, TPM4, NHEJ1, EQTN, FAM169A, PLA2G1B, CDKN2D, SLC44A5, DEF6, IFT43, GSK3A,
TBC1D16, CRIPTO, MIB2, AANAT, ZNF514, BOLA2B, MBD6, JAKMIP3, ANKIB1, TMEM176B, COBL, MRPL17, PSG3, TBC1D24, ARFIP2, NCKAP1L, SPATA31E1, AIF1L, MAN2C1, PSEN2, NDUFS3, RBM15, TSPAN31, PRKRIP1, SMARCA2,
ARHGAP5, OSBPL7, PTPMT1, SYPL2, PRPSAP1, PDC, SECISBP2, MTM1, METTL4, TEX10, SSBP3, MAGEA3, PTPN9, ACTN4, UBL4B, GLYCTK, SLC35A4, PRM1, UBE2E2, SPEF2, PARP12, DNMT3B, REC114, MAP4K3, FNBP1,
NDUFV2, PERP, ADORA2A, PAPOLA, BRI3, ARF5, RSF1, ZNF575, HAMP, ANKRD13C, ADHFE1, POU5F2, PCBD2, CTSA, CCND3, MB21D2, SMC5, FCN3, MICB, FDX1, ZFPM2, MTIF3, UBN1, TRIM41, MOSPD2,
ZNF525, RAP1A, MCCC1, BASP1, ZNF358, HDHD5, POPDC1, PHLDB2, CGN, DKKL1, GALNT1, GFUS, EVI2A, POLN, SLC39A5, HIRIP3, WDR11, PMEPA1, ATE1, UCHL3, MINDY3, EVA1A, B4GALT1, CEACAM5, MIOS,
CYBC1, STK17B, PTPN12, CHMP5, NF1, SLC35H1, MAPK15, PLK4, CA13, MEIS2, SSR2, GEMIN4, OR10C1, GALNT6, SDHC, HORMAD2, TGFB3, PDSS2, FREM1, HSD17B12, MNT, NEO1, DERL2, AVPR2, TNFSF12,
AP5S1, USP9Y, KIF5B, DEFA3, KGD4, FLII, IQSEC1, ARHGAP15, PROKR1, ALKBH1, KMT5A, BID, ANGPT4, UBXN11, RAP2A, AQP3, MAP4K2, TBCA, RNF130, MRAS, ASTE1, PPP2R2A, SNRPD1, ZNF10, TMCO5A,
SPINK2, PPFIA4, FRMD1, NFIA, ARL6IP5, PDS5A, SSRP1, APOL1, PNKD, SYPL1, USP40, ZBTB5, MYL12B, GGN, TRAFD1, NONO, NDUFAB1, DCD, NCKIPSD, SMOC2, MAN1C1, EML1, TBC1D10B, SHISA2, ABCD3,
E5RGE8_HUMAN, RANBP10, CPT1C, MDH1, ADSL, ZNG1E, AKIRIN1, AURKC, ACO2, TEKT1, FAM24B, SLC6A13, NR2C2, PLPBP, FIMP1, SPI1, BPNT1, OR52D1, CCL14, PNLDC1, CNRIP1, PLEKHA1, TIGD4, RASGEF1C, SELENOS,
F2, RPLP1, RPL11, PEG10, ASNS, ASCC1, DAZ3, SCTR, PRKAG2, OR1C1, RNF169, ITGA7, SPECC1, NRG4, CENPP, CFHR2, CDKL3, MSX2, H4C12, PPME1, ANKRD13A, TMEM91, USP12, ZNF738, TCP11,
ATP4B, MC2R, ALDH1A2, CHD3, NOP53, PPBP, PRKAR2B, ZFP36, GIPR, TESMIN, SLC47A2, LHB, DDOST, NTRK1, SPAG5, P2RY14, RANBP2, ARL5A, NBEA, WASHC3, CASP9, WIPI1, FEM1C, SLC12A8, SPP1,
FEN1, PLA2G2A, ADH1B, DDX19B, ARHGAP44, POR, DUSP15, LSM1, ATRX, SSX2B, DCAF8, TMX1, COX4I1, ZNHIT6, HPX, H2BC18, CDC42BPA, OR6B1, TNRC6A, NUDT16L1, WAC, CCAR2, SSR3, LIN52, FCRL3,
IPO11, MLL4_HUMAN, GDF6, PLXDC2, ZNF16, SLAIN2, CRY1, ZNF177, ARID2, SUPV3L1, SLC22A5, G3BP1, AK2, UAP1, PREB, RO60, NRCAM, SLC25A20, CRAT, HOXA5, TASOR2, MAP7D1, TSC1, PABPC3, ZBTB37,
CROCC, KLK6, RER1, CDH24, GNA14, HIBCH, RNASET2, RARS2, NDNF, MCFD2, ACTG2, PROK2, KMT2D, DZIP1L, PIK3CG, PTPA, UNKL, SEPTIN14, NBPF3, SNTB2, TMEM147, FAM170A, CC2D1B, IDI1, VRTN,
ULK4, CCNB2, CENPU, RSPH9, NOSIP, CUL9, PASD1, DOC2A, AAMDC, SAYSD1, PPP2CA, TPGS1, NFIB, FOXRED2, LRRFIP1, LDHB, USP34, GLUL, MAP1B, DNAH8, MYDGF, ALKBH6, KCTD20, RGSL1, FBXO2,
TTBK2, CD3E, SAMM50, ENTREP1, C1QTNF9, DRC9, MECP2, KLK5, KCNF1, FOXI1, TNNT3, GNA15, NIPSNAP3A, CEACAM19, SAAL1, COL5A3, DDI2, NAIF1, ASCC3, FAM3C, F11R, TMED2, LMBRD2, GCSH, LIMA1,
MEDAG, RANBP17, FAR1, SNX5, BOLA3, RABEPK, OVGP1, ZDHHC23, PARS2, HOXB4, SEMG1, LANCL1, H1-7, ALDH5A1, ZNF107, PRMT2, AGRP, LCP2, NPAT, KIF26A, OR5L2, DLGAP1, ISOC2, MAF1, PTPN23,
ASPG, HSPB6, ITGA9, PSMD12, B3GALNT2, RPS20, SEMA3C, ATXN1L, CAB39, RLIM, FEZ1, SRC, BICDL1, C2CD3, SLC2A13, HLF, SCO1, SPAG16, PCCB, DDAH1, SLC25A17, KCNIP1, ADAM30, MPND, RNF216,
ASB5, ZNF846, SLCO1B1, JRKL, ITIH5, DNAI1, FAM156B, NEK2, SLC66A2, MASP2, STIM2, HIPK4, RHOF, KSR2, LGMN, RPL3, MRPS5, ANO1, IGFBP3, SLC10A6, CLEC4M, HEXB, BCL9L, FLYWCH1, MYH9,
DDX10, SLC25A27, RANBP1, ISG15, CCDC39, RGPD1, NPPB, METTL15, TARS2, LDLR, HACD3, RPL13A, CSPP1, TUBE1, ANTXR2, WDFY3, FKBP8, BIRC7, PLXNA2, DEFB121, LMLN, IFNAR1, ZNF677, DIO1, DGAT1,
RNF148, RPL31, MNAT1, LRG1, PRH1, DCDC1, LONRF1, ERCC3, HSD3B7, TNKS, ZNF879, ELP3, PKHD1, MPST, KAZN, TMEM185A, FDXR, LRPPRC, CATSPER1, ARHGAP17, WBP11, PPP4R1, BLTP2, GNA12, MYL1,
DDIT4L, NUS1, MSANTD4, NFX1, PCDHB7, NPPA, SSH2, EPHA6, SDAD1, GM2A, CCT7, HDGFL2, HABP4, FBN2, NUP210, NRBF2, ITGA5, PCSK7, FAM209A, UQCR10, DDX53, SLA2, ABCC2, WDR72, POLR2G,
WFDC11, CAMK2G, TMEM17, TRPC4AP, HS3ST3B1, SDC1, EIF2A, MEN1, PLEKHM2, NUPR1, ATP2C1, KRT33A, R3HCC1L, WBP2NL, SLC2A4RG, ZNF444, AIRE, SLC43A3, SLC6A2, SP1, KIF16B, NXF3, CCNDBP1, TXNL4A, ADAD1,
CHID1, FAF1, CACYBP, CENPS, MAPK13, ITM2B, NEDD9, TUBA3C, THBS3, KIF19, POLM, RMP64, ZNF680, FERRY3, DNAJC10, BGN, PRPF4, VIL1, IFT56, CTSS, PNLIP, CYP2J2, HSP90AA1, MED15, GNG2,
YIPF6, ST14, LGALS3BP, CCDC22, RB1CC1, MAN2A2, ARPC4-TTLL3, SOX6, ULK3, TMEM245, BMP5, GPR171, TVP23C, HSPD1, MFSD8, NME2, MRPL35, TAT, SLC35D1, GOLT1B, BTN3A3, SLC17A1, OR7C1, GNL3, CD247,
DNM1L, SMC1B, SUDS3, UNC93B1, AASS, IRF1, KIF27, APOF, LYZL2, NECTIN1, EP400, E2F8, GET1, PNPLA1, ASAP1, NAALADL2, SLC25A21, PLEKHA7, MVP, CYP2B6, SMC4, ZZEF1, ACOT4, B3GNT2, PDE4D,
DMAC1, SPATA17, PUDP, TSPYL5, ARFGEF1, RABIF, MDP1, TRMT10C, PGM2, HCFC2, IMPDH2, IFIH1, HGFAC, CRISPLD2, NDRG2, TAGLN2, ANKRD27, ZNF106, SZT2, ABHD14B, FADS1, FBXO7, DAZAP1, PHLDB1, LRTM1,
SENP1, EGFLAM, BDH2, ZNF782, MYC, HSF1, PHTF2, USP24, RPTOR, SGSM2, ACACB, TESK2, HAO1, ZNF772, EDA, EP300, OR9A2, RHCG, SRI, ARRB2, SNX1, HLCS, DEFA1B, HLA-A, GSTT2,
KYAT1, CENPV, DNAJC27, TXNDC15, SERPINA7, BCL2L13, EPN2, BCAR1, PPIL4, GLIPR1L2, C6orf120, TERF2, ITGAM, ZNF257, HUS1B, ATP2A2, NINL, GRB7, PIGP, SAP18, DAP3, ADCYAP1, PHF6, MED23, INTS13,
MOGAT1, KIF13B, SAP30, ADRA2C, FURIN, UBA6, C1GALT1C1, PACRG, SCFD1, SLC35E1, ECM2, PPFIBP1, C1QTNF7, POU2F1, CDA, POLR2K, LARP1B, STX17, IDNK, MOCS2, RBM19, PITPNC1, TFB1M, DNAJC9, KDM2A,
CD72, GKAP1, CEP97, STRADA, GFAP, RPL12, BTBD7, B4GALT3, DOK4, AUH, SUPT5H, EAPP, SLC22A14, THOC6, EIF2B4, FPGT, EVI5L, DCTN4, PTPRN, ATAD2, COX6B1, DNAJC5, ZNF185, ASS1, SIT1,
PMCH, GLO1, PDE5A, COPS8, C3, SLC22A16, PDCD7, NFIX, MCC, SEMA5B, COA4, ABCC6, PPL, ADD1, UBE2D3, TTC8, TAF12, EI24, SLC22A9, KLHL6, REEP5, PITPNB, SEC63, SKAP2, XRCC4,
RBM14-RBM4, TBL1XR1, SSBP1, NDUFAF7, HSF5, KANSL2, PANK2, IL25, BOD1L2, SLC35B3, FLAD1, RBSN, SERAC1, NAXD, HES1, IL18R1, NEMF, UBE2Q2, CRTC1, ASMT, ARPC1A, FBXW2, WDR75, TSEN15, DHRS4,
AQR, ODAD3, CCNL2, PARD3, CMTM8, RPL10, UGT2B10, PTCD3, PIGA, PPM1N, SERINC2, GNAI2, DDX3X, STX2, MLF1, RPA3, MRPL44, CAV2, PAIP2, PLEKHN1, RAC1, JOSD1, CENPW, PHF13, PPP1R3B,
DOCK7, CAVIN3, WNT7A, SETD4, CECR2, ENTREP3, OR2AT4, GRPR, MGMT, DDX1, ARHGEF26, SORD, ALDH1A3, BRAF, OGDHL, COL18A1, HSPA6, PIGM, ZDHHC17, SLC19A2, EIF6, BRAT1, KRTAP21-3, CNPY3, SNX3,
SIRT1, PKN1, PI4KA, PDZK1IP1, ZNF668, RANBP6, SPDYE1, ZNF485, WASF1, ARL17A, SRCAP, HEBP2, ZNF417, TPD52L2, THAP10, PRPF39, SCGB1A1, TSSK4, OR1E1, FAM110B, SUFU, PGM2L1, CASKIN2, THRA, TFIP11,
ZDHHC18, MAU2, FXYD2, HTT, IRAG1, CD1A, SLC38A9, B3GLCT, ATP12A, TRIM5, FBXW5, SERPINH1, DDX27, TMED6, LRP2, KIF2C, HSD11B2, PCMTD1, NBAS, SLC19A3, ENPP3, CPA2, EIF4G2, PPP1CA, LGI4,
PALM2AKAP2, IGF1, LARP6, CRYBG1, KLHL14, CFAP410, RBM44, NSFL1C, PGK2, UNC119, HEPACAM2, NR6A1, ACSM3, CYP4F11, PDK1, LUZP4, ELFN1, MTA1, CMTR2, HDAC8, JADE2, SLC30A4, IL12RB1, UBTD2, CYP4Z1,
SYNRG, CMC4, RPL10L, GPR179, FANK1, NBL1, EFHD1, SEC31B, AHCY, IRS4, RAB11A, SLC5A10, RBP1, PRDM2, ANGPTL3, PPP2R5A, GORASP2, GBP2, SEC23B, HOOK3, FCER1A, NUDT1, NKX2-5, ERBB2, CSRP1,
RGL3, MREG, CAAP1, UNC119B, DPP9, CRHR1, COIL, TMX4, HNF1B, RPL26, CEPT1, PTPN3, CEP164, SNW1, ZNF639, EMC7, ABCB11, HAL, DNAJB13, HAVCR2, PCDH12, COPG1, ZNF546, TRPS1, OR10AD1,
QPCT, ECE1, SPACA9, SCNN1B, GATB, MSMP, CUL7, ADD2, RAB40C, AASDHPPT, PTHLH, GMCL1, CNOT7, TEX11, GRK5, L3MBTL3, PSMA5, ABCA13, GATAD2B, RPL23A, FAM76B, ELMOD1, MYO1B, RNASE7, KCNV1,
PHC2, DNAJC7, GCC2, ACTRT2, NUBPL, ANXA6, RFX7, PUS1, GPR160, GML, RC3H1, ZFP90, CXXC1, HYDIN, RGN, CCT5, DYNC2LI1, PAN2, STX18, CRKL, ZNF443, CFAP43, PITX1, PKLR, HTN3,
NEDD1, APTX, GET4, ATG4D, PYROXD1, PSAPL1, NUDT2, GNPTAB, NCAPH, RPS17, FBXO15, OR4D1, GPD2, TTC19, GALE, FTL, LRRC37A3, SLIRP, CGREF1, PHKG1, SPRYD4, CAMLG, STBD1, NECTIN4, SHKBP1,
ZNF112, CCT2, CCDC86, AOC1, ADGRG1, DECR1, LRRC47, CDK18, SHROOM3, VWA5B1, NIBAN2, MCEE, RORC, DEPDC1B, PDLIM4, ADGRG5, GIMAP7, SNRNP27, NAXE, IQCE, SPATA18, PPP3R2, OR10A4, NECAP2, ZFP91,
ZNF433, IMPA1, ZDHHC19, SLC13A2, STARD3NL, INPP4A, WDHD1, GNGT2, KRAS, FAM163A, JAG1, UBXN1, MAGEB18, STAMBP, BST1, LBP, CD163, PLOD2, PLEKHA8, RAB6C, GLP1R, RNPC3, OSTM1, MAPK7, TPP1,
HIPK1, PRNT, CHMP4C, IL1RN, DOCK2, AUTS2, PJA2, TACSTD2, PAOX, KRT23, EEF2K, OSBP, OSBPL8, COLEC11, PRSS8, MARCKSL1, POFUT2, EEF1E1, PMFBP1, SRFBP1, MATN2, POLR2C, ACACA, IL13RA1, SECISBP2L,
DAZ1, SLC35D4, CFAP54, STMN3, NSMCE1, TRAF2, SLC39A10, BAIAP3, TXLNA, METAP2, H3C2, BAHD1, RAB27B, CFD, ZNF814, SYTL2, NUP98, FBLN2, MTFMT, AGPAT3, ALDH2, PDE2A, ACSS1, ARFGEF2, TPTE,
DGLUCY, SMARCE1, UBE2Z, SRP9, GLOD4, USF1, RAPGEF4, PRMT5, VSIG1, ALDH4A1, DEPDC5, SLC25A2, XIRP1, PEX5L, FNBP1L, SERINC3, CFAP221, GYS1, CEP76, KIF15, TACC1, RPL21, PHACTR2, PCDH1, MTMR3,
USE1, CABIN1, PRR27, CFAP263, CDIPT, RAB3D, GFPT1, KALRN, SHMT2, FIS1, KCNK3, DDX55, NPC1, TUBGCP2, RUVBL2, AK7, CUL2, RPA1, BMPR1A, SPMAP2, APOOL, ZSWIM8, IRF2BPL, BHMT2, TDRD7,
CABS1, P3H4, SEC61A1, WDR26, CSTA, FOXP4, SEPTIN1, GAK, PSME4, COQ10A, CGAS, RHBDD1, CANT1, SLC67A2, CKM, NUDT21, SUMO2, CTSF, TINAG, RAI1, ACTL9, TXNDC9, ANK1, FNDC8, ITIH3,
SNX31, GART, ABCA9, ARHGAP27, KCNJ13, SLC3A1, HSP90AB1, GPS2, WHRN, ANGEL1, GCLM, NLRP6, ATXN2L, ATXN7, FAM184A, DVL3, P2RX5, ZNF844, COX5A, ZBTB8B, RPL37A, PPM1J, MUC20, SLC25A4, CALML5,
UBE2E3, SMAP2, GTPBP8, ASCC2, EDN2, KRT71, PTPRS, PDE1B, NNT, ATXN7L3, DEFB123, HDLBP, ZP2, DMRT2, NEU4, CSE1L, SRPX, MRRF, MAGI3, RGS18, ARPC5, RPL6, NCLN, DPCD, WDR7,
NHP2, FAM8A1, IL15, AGRN, IK, CHD4, TNFSF13B, ACBD5, BKGD, NDUFB9, FGFR4, SH3GLB1, KATNAL2, CAMK2N2, KIAA1549, H3BT92_HUMAN, DUSP22, TMEM54, PGRMC1, ADIRF, SLC7A11, NECAB1, KRT4, KIF3A, KANSL3,
OVOL1, PPIA, HPS6, BRWD1, CCDC13, LYN, IAPP, BAD, SIAH1, SERPINA6, H1-3, ERGIC2, PPIL6, MPLKIP, OGDH, CMTM3, ESR2, AZI2, ADCY6, NARS2, SSNA1, CYP27C1, TESPA1, COPZ1, CCDC9,
HSPH1, PLCH2, PALLD, MAT2B, DKFZP686D09174.1-001, BOD1, ABCC10, TRIM65, KRT72, SPRTN, FTSJ3, KLK7, SLC16A1, NMT2, FOXJ3, PSMA8, URI1, LAMTOR1, RPS12, AS3MT, FGA, NDUFC2, COL6A6, HGSNAT, ARNT,
RHPN2, LAMP1, MCAT, ACTC1, RAD9A, HECTD3, FHIP1B, OPA3, NR1I2, STUB1, ABCC4, ICAM1, NR2C1, GSS, SGO1, POTEE, NSMCE3, LDAH, IL16, TGIF2LX, ZNF777, FABP5, RNF6, YWHAQ, SYTL4,
SLC22A15, GPATCH8, ERCC6L2, SPAG11B, PLCD1, MICOS13, FGFR2, JUN, WASHC4, PITRM1, RPN2, SIN3A, CSNK1G2, ZNF223, CUL5, HSPA4, ALAD, AIFM1, PPIF, EGR3, ST3GAL2, GFRA4, TUT1, FANCG, ACKR2,
RBBP5, FUT3, DNAJC15, DPH5, DCAF10, TRAF3, GARIN4, LDLRAD4, NT5DC1, IFT172, CPO, PTDSS2, HES6, UBA52, TMEM207, ARRDC4, TRPV2, TAF5, RBL1, DEK, MRPL10, MADCAM1, ZNF213, INSRR, ZSCAN21,
FTHL17, SPACA5B, PFN1, PCDH20, SERPINC1, TLR1, MAX, RGPD5, PEX7, ZC4H2, CORO1A, TNS1, KDM4B, TBATA, PGA5, TOMM70, RNASEK, SMIM3, TRIM46, TLR4, MEIS3, TDRD9, PARP1, CPAP, ABCD1,
HIVEP1, GSTT1, NFAT5, DNAJC6, TMT1B, COX7C, SLC6A8, DEFA1, USF2, RNF217, LIMS3, EDF1, FOXA2, HDHD3, EVC2, ZBTB20, ASB9, NGEF, ABCA10, MGLL, IFT74, DYNC1LI1, FBLN7, BIRC2, CSN3,
TEX38, CYP19A1, CCDC110, SPDYE2, PPP1R3G, SAXO4, REP15, ZSCAN31, SLMAP, VPS54, HVCN1, HEXA, ADAM20, PDX1, ZDHHC5, MIS18A, TRPV6, TYR, SLC71A2, ZFP42, HARS1, MAP3K13, ARFGAP3, ZNF267, BLOC1S6,
ZNF146, CTAGE4, BLOC1S3, TMEM165, SLC4A1AP, AK9, ILKAP, CATSPERE, PSMD8, MICAL3, LAMB2, JAML, EXOSC6, SLC22A12, WT1, BBS5, DHX40, CIMAP1A, RALBP1, CYTH1, SCAND3, PLEKHO1, HADHA, PTRH2, GAMT,
LY6E, CEP63, ITPR1, ZNF419, WNT5A, SPCS2, MARS1, NCAPD2, TBK1, PLOD3, MGARP, CHD1L, CFB, TENT2, TIMM8B, QDPR, PRPF38B, ZFP41, ERP29, ATP8A2, PCYOX1L, MRPS27, SAMD4B, IFT122, TPP2,
SLCO1B3, SCAMP2, UGT1A1, AKAP14, TOR1AIP2, MEF2B, PNMT, TNFRSF14, TMEM43, HNRNPK, FAM13B, VRK2, EEF1AKMT2, DPM2, RRP15, CACNA1H, DYNLL1, SLC7A2, NTN1, ASB15, ZNF318, RAMP2, LYAR, MAOA, GPR132,
SAFB, TYW2, CADM1, PFDN5, MAT1A, RBP5, KRT16, PUM1, PXDN, SLC25A45, SLC17A9, HAUS7, IRAG2, TRERF1, WDR35, PAXIP1, CCDC9B, SPTB, PRM2, PATJ, GOLPH3, ATG2B, UGT2B17, CASK, CETN2,
BPIFA3, ACOT13, C12orf57, C16orf89, CD69, STK16, RMDN3, ANKHD1, MPC1, SRPRA, CABYR, PPM1M, ABRAXAS1, DUS1L, ADAM18, INTS2, NEURL4, NUP160, HSD17B11, MTCH2, AARS1, PORCN, FBLIM1, SLC6A16, MED20,
SPR, SIGIRR, EPN1, PURB, NOMO2, GTSF1, SOX9, GMPPB, SLC35E3, NFS1, CYP8B1, NEIL2, MTRES1, SMS, BSND, GRN, BCL2L2-PABPN1, ZNF398, SLC36A2, CMTM2, GIMAP2, TRIM2, MINDY1, KIF9, VPS37A,
GMFB, CYP4A22, CCNL1, UBA7, SAA2, PRUNE2, DYNLT1, CARMIL2, PACSIN2, RBM39, PGK1, ARSL, BCL11B, H2AC25, PRSS38, SUGT1, SETD7, ZFX, RPRD1B, C4orf46, RAB4B, ABCC3, STING1, TMED3, ZNF471,
MAPKBP1, SNAP91, CYB561D2, AFF4, LSM14B, MRM3, CDC40, RNF19B, ANO9, A2M, SHC4, COX7A2, HEATR6, TP53TG3, SLC10A5, HSDL2, NPEPL1, SCOC, RNF167, CACNA2D1, EIF3G, SLC38A12, GPBP1, ZNF385B, CYB5B,
PPP1R8, RASA1, KDM8, SUCLG1, TTC38, DLK1, PIM3, PLCD4, USP21, TIMM23, IL37, PLEKHA5, GIT1, KRT33B, SKIL, RLN1, RUBCN, TAFA5, ZNF787, H4C1, B3GALNT1, MGST3, RAD23B, OTUB1, CLEC2D,
SUSD3, LARP4B, KIFAP3, LPXN, DIRAS2, PKD2L1, MRPS6, SPIN2B, LEMD3, ZNF202, PTGES3, CYP2A7, CPNE2, SLC16A4, FGL1, ZNF84, CEP120, NUGGC, YPEL1, GLRX3, ZNF324B, CYB5R1, H2AZ1, INO80C, EHBP1,
RFX5, FAM162A, PRRC2B, DPF2, CELA3A, POC1A, TOR1B, LMOD1, CAPN5, NDUFB10, SNX8, CHIA, PHRF1, APOC1, H2BC4, IL6ST, REPS2, ZNF12, ACAD11, ATP7A, CYP4F12, SPAG11A, NSL1, UBE3A, TNFRSF10A,
ZBTB1, DCT, C19orf12, RMI1, NDUFA5, PRPSAP2, APCS, PPP1R3F, SPNS1, KCNK10, DUSP10, CLCNKA, STOML2, C1QA, SMPDL3A, DNMT1, CLPS, MYCBP2, ARHGEF1, RALGPS1, ZMYND15, DST, MICAL1, LYPLA2, DDX43,
PSD4, GLT8D1, WASH6P, ZNF620, PBK, USP13, POFUT3, NLN, FAXDC2, ZBTB49, TBC1D17, BSG, CFAP46, PARP15, ARRB1, SNRPN, INSR, BPIFA2, KAT7, SPEM2, CCSER2, TRAPPC12, APOA5, KCNJ16, TLL1,
RAG1, RBMY1D, MPP7, CLIC4, ABL2, CMA1, NAPG, SRSF6, CEL, DAW1, SLC2A9, CLINT1, SLC4A1, TDP1, GFER, PXDC1, ILF2, TRAT1, ZC3H13, PLA1A, VILL, NOXRED1, FCHO2, PARPBP, USP15,
CTRB2, LRRC3B, GTF2A1, ITGB2, CLEC14A, SULF1, CH25H, MPHOSPH6, NSUN4, PTPRR, VPREB3, ISG20L2, THEMIS2, EFHC2, TPTE2, INTS4, TMEM205, PLAAT5, RNF125, SRSF5, ECHDC2, DNAJB12, NUDC, MAGED2, JAZF1,
COPB1, MAP3K5, ZPR1, AQP8, PBRM1, ZNF160, JHY, CARMIL1, YWHAH, SLC25A46, ZNF77, CLCN5, TES, PHKB, MARF1, NFU1, ATP13A1, NUFIP1, MEPCE, ZNF3, TCEAL4, GCH1, GTF2A1L, EML3, STRAP,
ABCC5, ZMIZ2, BLVRA, LRRK2, EIF2S1, UQCRFS1, DSTN, MT1E, DUOX1, ANKRD37, DMC1, ATXN10, SYVN1, DNAJA4, SMG6, BRAP, CYYR1, AP2B1, COXFA4, ZMYM6, NKAP, CD14, SERPINB9, ICOSLG, CEP19,
PPP1R12C, EPHX2, CUL4B, FOLH1, CTNNA3, RNF31, RFX1, NFRKB, UCHL5, ITGB1, ALDH16A1, SLC35F2, SHCBP1, GLIPR2, TMEM138, WNT4, SIRPD, NBPF9, DEFB119, IL6R, FAM89B, FMN1, ALDH6A1, HERC1, GHRL,
PNPLA6, MPI, FRAS1, GRPEL2, GDI1, ADAMTS5, A8K9N1_HUMAN, ARHGEF28, ALS2CL, ZDHHC9, PDIA4, ELMOD3, H4C13, RFFL, ZNF75D, LRTOMT, RPS13, RXYLT1, POLR2A, EFCAB7, ATG13, COX7A2L, MTTP, MS4A6E, GPR135,
ZNF816, GPR137, HOXB13, BEX1, GUCY1B1, EHD2, PHGDH, PDGFC, NDUFA9, ZBTB26, CRTC2, ASPHD1, HDAC2, SLC22A8, Q96MC4_HUMAN, LEMD1, FOXP1, FAM174A, MSN, ITGA1, RARS1, ATRAID, SLC25A37, CDY2B, AL117481,
SUMF1, TRIM7, MSRB2, CCDC134, CDH1, RSBN1, AQP5, UBOX5, NUP188, CYB5R4, ANKMY2, TBCE, SLC7A8, LARP7, GPATCH11, ZNF235, SLC17A3, GPRIN1, WAPL, ZNF611, CCZ1, NFKBIA, TNRC6C, RPS16, GYG2,
SYNE3, RPLP0, CRBN, ODAD2, CSRNP1, MAST2, ZNF438, GGT5, AFF2, NRP2, PKNOX1, F11, MTARC1, PTCRA, UQCRH, MEGF11, HOXD8, SLC2A6, DDX4, MGAT4C, SEC14L2, MARCHF5, NBN, LYSMD3, NIPBL,
SEPTIN7, SMC3, ZDHHC1, ZNF574, CDCA3, ICA1, GRK2, SYNJ2, XRCC2, ABCG2, RESP18, LRRCC1, L3HYPDH, ZNF581, WNK1, GCAT, SHISA4, EEF1B2, WWP2, CD1E, PAN3, SIX2, HCAR3, BCAS4, C5orf63,
DEF8, SORBS3, MYCT1, MRM1, OR56A4, SLC1A5, LRGUK, RNPEP, SESN2, ZNF730, TDRD6, SMR3B, GNG11, PTER, PTK2B, PXMP4, PCK2, BNIP2, TTLL3, KLHL3, FLT1, CCNA1, JPT2, PTGES2, SLC25A32,
RGS3, MRPL4, TNFSF14, DPPA4, KDELR2, ZNF236, PLAGL1, AOX1, TBC1D1, SPATA31D1, DDHD2, GPX3, SLC33A2, RHBDL2, ATP6V1H, AGTR2, ROGDI, MSH4, SLC16A7, SLC66A1, ACTA1, ATP2B4, DHX8, RNF138, OR6K2,
RINL, FBXW4, DHRS2, FLRT2, TPCN1, ACTR1B, KCNT1, PLD1, LPAR1, PKD1L1, DAPK1, LTBR, SSR4, ERGIC1, GRIPAP1, UPF1, MAP3K15, NDST2, ARHGDIA, PGAP2, TAF15, CMTM5, B4DF76_HUMAN, DIAPH3, UNC93A,
SCCPDH, COQ3, MNMIP1, KANK2, INPP1, DNAH2, KCTD9, LAMA1, NEK8, ZNF618, NT5C3A, TTLL5, APOBEC3D, UPP1, ITPRIP, BCAM, KMT2C, NELFCD, JUP, BAP1, PEX5, FA2H, STAT1, PTGR2, ZNF705B,
DMD, TUT7, EBI3, PUF60, PSMD2, NBR1, GLIS3, TRIM14, SF3B2, CYP4F2, PPP6R1, TMEM67, OGFOD1, CYP2C8, CD320, FAM241B, GTF2I, NIPSNAP1, SLC35B2, LECT2, ZCCHC24, CHAC2, RAB42, PRSS12, ENDOV,
NME9, EGLN3, TEKT2, GALNT7, ZNF619, ESYT3, ODF2L, NPM1, CLCN3, CD274, A8K0M9_HUMAN, MAPK12, MSTO1, TRA2A, SMYD3, ZDHHC4, APRT, DNAH10, SNX10, MAEA, DNM2, TBC1D15, RIDA, PTEN, PHYHIPL,
TARM1, HPSE2, OXCT2, SLC12A6, NLGN4Y, ACSM2B, FLNB, ATOX1, USP6NL, CBR4, FBXO3, ASIC1, TDRD3, ZBTB17, ZNF641, GOLGA7, CCNO, EGFR, SEC16B, SNU13, THRB, DHX32, SIRT5, ZNF100, SYT16,
LIN7A, VAMP3, MAST4, STK10, OR4M2, ZNF333, RBM28, APOA1, CLPTM1, TBX2, ORAI1, DUOXA2, HNRNPL, TANK, DNAH7, SRF, PTPRG, SURF1, CSNK1E, CBLL1, PRKCQ, PPP2R2D, AP2M1, HTR2A, PRELID2,
PKM, PUS10, PDLIM1, ZNF281, CNOT4, CPOX, MPDZ, TXN2, POLDIP3, TCF7, PGBD1, TOR1AIP1, CAND2, NOL3, AKAP9, GIMAP8, RNF182, MIF4GD, CCL15, UBA2, CREBZF, E2F1, CD63, ARMH4, DCPS,
NFYA, COL3A1, ATP10A, FEM1A, TMEM161B, DNAH1, PI4KB, PLAC9, SLC25A36, EPPIN-WFDC6, MFAP3, CENPI, USP28, TTLL2, CRYGD, DEPTOR, TIMM17A, CARD10, MARCHF4, SRD5A3, ITGB4, TBX10, PGAP1, ZNF740, MRPL43,
ITGB5, MYH10, USP33, SPAG8, KLC1, ZNF626, DMRTA2, GPATCH4, PIGY, ZCCHC17, TPT1, HBQ1, BCAP31, PIGB, ZNF454, ATP5F1B, TMEM248, RNF186, ZNF451, NRK, RGS7, NPRL2, ZNF436, WDR77, GNB2,
GCLC, GGPS1, FAT4, SLC5A5, WRAP53, DNAAF11, FAM185A, ARHGAP21, SIAE, INHBC, SLC2A14, C14orf93, ZNF274, NUP153, SOD2, DCN, PAX8, MZT2A, VPS13A, TFF1, BNIP3L, SRP72, CD5L, KEL, RAB37,
ZNF830, FMR1, TMEM51, NCOA2, LOXL3, ATP5IF1, MEOX1, KIF1B, GFPT2, METTL5, ATAD1, NDUFAF3, SGCA, ACOT12, KANK1, PREPL, FBH1, GOT2, DSTYK, LSM3, CHCHD2, TMUB1, S1PR3, EPS8, TBC1D26,
CDK14, ESRRA, USP16, SENP5, NRROS, NADK, USP37, RPL28, MCAM, ADPRS, PLCL2, SETX, SLC25A5, H3C4, JUNB, CCL16, BCKDHB, NFKB1, PSMA2, ARGLU1, AK1, CAPN11, NR5A1, SPATA16, VPS45,
RNASE4, SH3KBP1, DFFA, H4C3, RBMY1A1, NDUFAF2, UTP15, CDC23, PABPN1L, JARID2, YKT6, OSR2, MMP1, COG2, GNE, KCNH6, SRRT, C6, SMARCAL1, H2BC12, COG5, TAF6L, DCTN5, BFSP1, DIO2

Term: gland
A cell, group of cells, or organ of endothelial origin that selectively removes materials from the blood, concentrates or alters them, and secretes them for further use in the body or for elimination from the body.
Identifier: BTO:0000522
Parent terms: part of whole body
Child terms with annotated genes: excretory gland (1728); exocrine gland (88); endocrine gland (9326)
